# fat cell differentiation

Organism: Homo sapiens
Source: Harmonizome dataset GO Biological Process Annotations 2023
Set type: biological process
Association: gene-biological process associations from curated gene annotations
Measurement: association by literature curation

The process in which a relatively unspecialized cell acquires specialized features of an adipocyte, an animal connective tissue cell specialized for the synthesis and storage of fat. (Gene Ontology, GO_0045444)

Genes (63):
- ADGRF1 (adhesion G protein-coupled receptor F1)
- ADGRF5 (adhesion G protein-coupled receptor F5)
- ADIG (adipogenin)
- ADIPOQ (adiponectin, C1Q and collagen domain containing)
- AKT2 (AKT serine/threonine kinase 2)
- ALOXE3 (arachidonate epidermal lipoxygenase 3)
- ATF5 (activating transcription factor 5)
- BBS2 (Bardet-Biedl syndrome 2)
- BBS4 (Bardet-Biedl syndrome 4)
- BBS7 (Bardet-Biedl syndrome 7)
- BBS9 (Bardet-Biedl syndrome 9)
- BSCL2 (BSCL2 lipid droplet biogenesis associated, seipin)
- C1QTNF3 (C1q and TNF related 3)
- CBY1 (chibby 1, beta catenin antagonist)
- CEBPA (CCAAT enhancer binding protein alpha)
- CLIP3 (CAP-Gly domain containing linker protein 3)
- CTBP1 (C-terminal binding protein 1)
- CTBP2 (C-terminal binding protein 2)
- EGR2 (early growth response 2)
- EP300 (EP300 lysine acetyltransferase)
- ERAP1 (endoplasmic reticulum aminopeptidase 1)
- FAM120B (family with sequence similarity 120 member B)
- FFAR2 (free fatty acid receptor 2)
- FFAR4 (free fatty acid receptor 4)
- FOXO1 (forkhead box O1)
- GATA2 (GATA binding protein 2)
- GDF6 (growth differentiation factor 6)
- HMGA2 (high mobility group AT-hook 2)
- IL11 (interleukin 11)
- INHBB (inhibin subunit beta B)
- KLF4 (KLF transcription factor 4)
- MAFB (MAF bZIP transcription factor B)
- MED1 (mediator complex subunit 1)
- METRNL (meteorin like, glial cell differentiation regulator)
- MKKS (MKKS centrosomal shuttling protein)
- NR4A1 (nuclear receptor subfamily 4 group A member 1)
- NR4A2 (nuclear receptor subfamily 4 group A member 2)
- NR4A3 (nuclear receptor subfamily 4 group A member 3)
- OSBPL11 (oxysterol binding protein like 11)
- OSBPL8 (oxysterol binding protein like 8)
- PER2 (period circadian regulator 2)
- PID1 (phosphotyrosine interaction domain containing 1)
- PPARG (peroxisome proliferator activated receptor gamma)
- PPARGC1A (PPARG coactivator 1 alpha)
- PRDM16 (PR/SET domain 16)
- PSMB8 (proteasome 20S subunit beta 8)
- SDF4 (stromal cell derived factor 4)
- SIRT1 (sirtuin 1)
- SLC39A13 (solute carrier family 39 member 13)
- SMAD6 (SMAD family member 6)
- SOX8 (SRY-box transcription factor 8)
- STEAP4 (STEAP4 metalloreductase)
- SUMO1 (small ubiquitin like modifier 1)
- TCF7L2 (transcription factor 7 like 2)
- TFAP2B (transcription factor AP-2 beta)
- TMEM120A (transmembrane protein 120A)
- TMEM120B (transmembrane protein 120B)
- TRIM32 (tripartite motif containing 32)
- UCP1 (uncoupling protein 1)
- WNT5B (Wnt family member 5B)
- ZBTB7A (zinc finger and BTB domain containing 7A)
- ZFPM2 (zinc finger protein, FOG family member 2)
- ZNF516 (zinc finger protein 516)

Link: http://amigo.geneontology.org/amigo/term/GO_0045444
